Organism: Homo sapiens
Source: Enrichr library ProteomicsDB 2020
Set type: proteins with high abundance in a cell line or tissue by mass spectrometry
Resource: https://www.proteomicsdb.org/

Genes (200):
CLDN4, MED13, RFK, GTF2IRD1, EIF5A, CSPP1, TXNDC17, GNG12, B2M, CASZ1, TBCA, FKBP1A, AHSG, YAP1, GPX4, CUTA, YWHAB, MAVS, RAB23, C9orf40, NRM, MPC1, MAPK15, DSTN, BUB1,
BARD1, HEBP1, VPS29, TTC12, UBE2H, ITGB8, MSRB3, PEA15, C9orf43, RAN, TMEM14C, HSP90AA1, TBX3, EMP3, SPATA2, CPA4, ACAT1, AKR1B1, RRAS, RAC1, RNF7, ITPA, F3, ARF1, DNAJC6,
LATS1, RAB11B, SRI, EPC1, GFPT2, TPM4, RALGPS2, HYOU1, UBE2V1, GPX8, GRK3, CDC42, AHDC1, GLO1, HPRT1, CBFA2T2, GAPDH, CLIC1, LYSMD1, SARS1, RABIF, KPNA3, PCMTD1, PLS3, TK1,
TSPAN4, RAB2A, PHF12, CBR3, TNRC6C, IER3IP1, MOB1A, KDM6A, RAB32, MYL6, MANSC1, PTGES3, MICAL2, USP40, TPCN1, RHOC, LRRK1, TGM2, THY1, LYST, BCOR, NARF, ARPC4, CAPNS1, CNN3,
HSP90AA4P, GALNS, EIF4H, PBLD, NEB, SERPINE1, SIK2, SEC22B, SSR4, COL4A1, STON2, GSTM3, ATP10D, REST, RAB14, CD151, ACOT11, GNB1, FCER1G, RIC8A, TAGLN2, DNAJB1, SNX14, SH3GLB1, RGL2,
GDI1, ADAT1, TTC21B, DCUN1D5, RBSN, TNRC18, CRIM1, RAB28, ANXA5, YIF1A, CLIC4, RAPH1, EVI5, MEST, ATL3, TPI1, PTK2, ARF4, PPIB, SREBF2, HAPLN1, LARP6, DNAJB4, FKBP14, CHPF2,
ARHGDIA, MANF, LMTK2, MAPRE1, KDELR3, MT2A, NAMPT, TRERF1, CHMP4B, NDEL1, LGALS1, MPP2, STARD13, ARHGAP39, PHF21A, COMMD9, FBXO11, TXNDC5, PSMD9, PFN1, PARK7, GLIPR1, CUL5, ARCN1, PLXNA2,
MOCS2, CFL2, SPC24, ATP11A, POLI, ARL6IP1, ANLN, COXFA4L3, PRDM2, UCHL1, ZBTB44, UBE2C, YWHAE, USP22, SENP6, SNX3, SYDE1, ZBTB2, SOD2, ANXA2, CDKN2C, FAAP100, IFT81, WDR81, SNX12

Set: Breast MDA-MB-231 BTO:0000815 P002773-1
